microRNA set: positive regulation of inward rectifier potassium channel activity (GO:1901980)
Species: Homo sapiens
Database: miEAA, GO Annotations indirect mature

microRNAs (76):
- hsa-miR-6808-5p
- hsa-miR-450a-1-3p
- hsa-miR-4775
- hsa-miR-4729
- hsa-miR-590-3p
- hsa-miR-4478
- hsa-miR-544b
- hsa-miR-5696
- hsa-miR-1827
- hsa-miR-6089
- hsa-miR-6771-5p
- hsa-miR-6779-5p
- hsa-miR-30b-3p
- hsa-miR-146b-5p
- hsa-miR-3913-5p
- hsa-miR-6799-5p
- hsa-miR-664a-5p
- hsa-miR-4794
- hsa-miR-940
- hsa-miR-6772-5p
- hsa-miR-6744-5p
- hsa-miR-4733-5p
- hsa-miR-6849-3p
- hsa-miR-192-5p
- hsa-miR-188-3p
- hsa-miR-887-5p
- hsa-miR-26a-5p
- hsa-miR-3122
- hsa-miR-7106-5p
- hsa-miR-1273h-5p
- hsa-miR-34a-5p
- hsa-miR-6785-5p
- hsa-let-7f-1-3p
- hsa-miR-4649-3p
- hsa-miR-3689b-3p
- hsa-miR-190a-3p
- hsa-miR-3688-5p
- hsa-miR-30c-1-3p
- hsa-miR-1255a
- hsa-miR-5011-5p
- hsa-miR-891a-3p
- hsa-miR-665
- hsa-miR-6883-5p
- hsa-miR-3929
- hsa-miR-4786-5p
- hsa-miR-6884-5p
- hsa-miR-6746-5p
- hsa-miR-4790-3p
- hsa-miR-6780a-5p
- hsa-miR-6893-5p
- hsa-let-7a-3p
- hsa-miR-1255b-5p
- hsa-miR-6513-5p
- hsa-miR-4666a-3p
- hsa-miR-4728-5p
- hsa-miR-6788-5p
- hsa-let-7b-3p
- hsa-miR-149-3p
- hsa-miR-146a-5p
- hsa-miR-4433a-3p
- hsa-miR-4722-5p
- hsa-miR-3133
- hsa-miR-1261
- hsa-miR-381-3p
- hsa-miR-30c-2-3p
- hsa-miR-4768-3p
- hsa-miR-433-5p
- hsa-miR-3689c
- hsa-miR-98-3p
- hsa-miR-300
- hsa-miR-7153-5p
- hsa-miR-485-5p
- hsa-miR-186-5p
- hsa-miR-483-5p
- hsa-miR-3689a-3p
- hsa-miR-7160-5p
